# RP3-510D11.2

Organism: Homo sapiens
Source: miEAA, NPInter mature

microRNAs (13):
hsa-miR-302e hsa-miR-372-3p hsa-miR-217-5p hsa-miR-302b-3p hsa-miR-302d-3p hsa-miR-520f-3p hsa-miR-520a-5p hsa-miR-520e-3p hsa-miR-373-3p hsa-miR-520b-3p hsa-miR-302a-3p hsa-miR-520c-3p hsa-miR-520d-5p
